Organism: Mus musculus
Source: Mouse Genome Informatics, Mammalian Phenotype annotations of single-gene genotypes

Genes whose perturbation gives this phenotype (1):
- Tuft1 (tuftelin 1): Tuft1<tm1a(KOMP)Wtsi>/Tuft1<tm1a(KOMP)Wtsi> PMID:37716648

Phenotype: wounding
an injury resulting in damage that tears, cuts or breaks tissue
Identifier: MP:0013027
Parent terms: is a homeostasis/metabolism phenotype
